Organism: Homo sapiens
Source: MSigDB 2026.2.Hs, GO biological process

Members (17):
- DOT1L (DOT1 like histone lysine methyltransferase)
- FOXC1 (forkhead box C1)
- GATA3 (GATA binding protein 3)
- GTF2B (general transcription factor IIB)
- H1-0 (H1.0 linker histone)
- IGF1 (insulin like growth factor 1)
- NIBAN2 (niban apoptosis regulator 2)
- NSD1 (nuclear receptor binding SET domain protein 1)
- POU4F1 (POU class 4 homeobox 1)
- POU4F2 (POU class 4 homeobox 2)
- RB1 (RB transcriptional corepressor 1)
- RNF220 (ring finger protein 220)
- SOX11 (SRY-box transcription factor 11)
- TRIM6 (tripartite motif containing 6)
- ZBTB7A (zinc finger and BTB domain containing 7A)
- ZC4H2 (zinc finger C4H2-type containing)
- ZNF593 (zinc finger protein 593)

Gene list: GOBP_REGULATION_OF_TRANSCRIPTION_REGULATORY_REGION_DNA_BINDING
regulation of transcription regulatory region DNA binding
Exact source: GO:2000677
